Organism: Homo sapiens
Source: miEAA, miRWalk GO mature

microRNAs (13):
hsa-let-7b-5p, hsa-let-7e-5p, hsa-miR-1-3p, hsa-miR-124-3p, hsa-miR-16-5p, hsa-miR-196a-5p, hsa-miR-20a-5p, hsa-miR-30a-5p, hsa-miR-34a-5p, hsa-miR-744-5p, hsa-miR-92b-3p, hsa-miR-940, hsa-miR-99b-5p

microRNA set: GO0055129 l proline biosynthetic process
